Organism: Homo sapiens
Source: ChEA3 tissue library, fibroblast
Content: genes co-expressed with the factor in samples of this tissue

Co-expressed genes (300):
GPR42, P2RY10BP, LCN8, KRT125P, C16orf78, PRAMEF22, RP11-59D5__B.3, BNIP3P41, ANKRD66, ZNF646P1, OR2G6, OR1M1, HSD3BP2, RP11-366M4.19, APCS, SIGLEC12, RP11-501H19.2, OR5BB1P, RP11-402P6.2, SPO11, HDGFL1, THEMIS3P, LIPT1P1, IFNL3, ACTL9,
PASD1, RP11-380D15.2, MARK2P13, USP17L27, USP17L28, USP17L29, USP17L30, OR5T3, RP11-626K17.5, OPN1MW3, TCP11X2, MTND3P13, RP11-534P19.1, RP11-88L20.1, AC005255.6, IFNA16, AC018880.1, TRIM60P13, FATE1, AC092638.1, PNPT1P2, SCGN, OR10G6, NCR2, NIP7P1,
FABP3P2, TRAV3, GARIN3, MTND1P28, SLC2A7, OR6B3, OR52N3P, SPATA31D3, MTND5P35, OR13A1, OR5M3, NPAP1P4, FMO10P, FAM47A, RP11-768G3.1, AP000403.3, RP11-170L3.7, NDUFS5P4, OTP, OR2T6, CLUHP11, UGT2B29P, RP11-468N14.5, PIGPP4, OR2AP1,
OR4F7P, HIRAP1, AC136352.1, C1QL1P1, FTHL17, RP11-282M24.1, OR51L1, ITIH6, RP11-182E14.1, DNAJB8, RP11-179G8.1, VN2R1P, GLUD1P9, OR14C36, SAGE3P, LONRF2P2, KLK15, AC093063.2, OR8A2P, FAM24A, SPATA31D4, PABPC1P8, HORMAD2, MTND4P5, OR7G2,
OR11H2, RP11-589N15.1, OR6C75, RP11-434H6.2, RP11-334E6.4, CARTPT, MED15P8, RP11-399F4.1, ABCD1P2, LYZL2, POM121L3P, RP11-815J4.5, MTND2P18, RP11-50I19.1, OR4Q1P, GOLGA8EP, RPL32P35, OR5AC4P, TRPV5, SLC20A1P3, FAM166AP6, RP11-358N4.6, RP11-342M1.6, OR1I1, GFRA4,
RP11-746P2.6, SLC22A12, RP11-692E14.1, NPAP1P6, MTND4P27, SLC34A1, PRAMEF34P, CCR2, UBTFL1, AC090954.5, IRF5P1, RP11-126O22.9, RP4-591B8.3, RNF152P1, SPATA31A6, FABP9, GTF2F2P2, RP11-314A15.3, SLC10A2, CROCCP1, NXF2B, PAWRP1, EI24P3, LYPLA1P1, RP11-16P20.2,
POTEA, PRR35, KRTAP10-7, KRT18P50, MGAM2, LA16C-60G3.6, ADAM2, GAS2L1P1, PPP1R2C, RPSAP68, RFPL3, FAM187B2P, IL17A, SPATA31F2P, PPIAP17, OR6C3, AKAP4, SPZ1, RP11-548K12.5, RP11-104H15.12, FMR1NB, KRTAP9-12P, RP11-104C4.2, MAGEB1, VN2R3P,
GRAMD4P2, TMPRSS11GP, AGR3, RP3-477O4.5, OR51I2, SUPT20HL2, GUCY2F, CTAGE16P, RP11-339F13.2, POM121L1P, ELOA3DP, CICP13, RP11-457I16.4, TRIM60P15, PRAMEF15, BRS3, CRP, RP11-41L14.1, LILRA1, RPSAP34, STRCP1, CTD-2014B16.1, MIOXP1, SPRR2B, LACTBL1,
TLK1P1, CICP5, OR4K15, OR2AG1, RP3-431A14.4, BPIFB6, RARRES2P1, TSPO2, LGALS9B, BPIFA4P, PPP1R26P3, UMOD, OR5B19P, KNCN, FOXD4L6, TMEM174, APOA5, AVPR2, PARVG, RP11-344N17.9, CRISP1, C11orf40, RP11-131O15.2, AC018892.9, TMEM82,
DUX4L34, PDHA2, BX842568.2, VWC2L, DEFB132, RP11-216N14.5, KYNUP2, CST9, RAB28P2, CYP2C19, DUX4L18, RP11-64C12.7, TLR12P, CTD-2501O3.2, GRK1, ENPP7P11, ZNF804B, RP11-433P17.1, AC013444.1, HK3, IL17REL, ENTR1P1, LPA, DSPP, TRIM53AP,
CTD-2649C14.1, RP11-486O13.5, MTCYBP21, ZSWIM5P3, RP11-746P2.3, OR5BK1P, DUX4L28, RP11-10G15.4, TRPC2, ACY3, TRIM49B, FAM90A12, NLRP2B, RP11-480D4.4, SBF1P1, AFM, RP11-275N1.3, RP11-529A4.15, RP11-338N12.1, GCNT1P1, CTD-3073N11.7, KRTAP8-3P, ETV3L, OR5BM1P, WBP1LP11,
RP11-684B2.5, IGHV3OR16-7, IGKV2OR22-3, RP11-93B21.1, DUX4L33, ZNF114P1, MTND1P24, OR52N4, RP4-552O12.1, HSFY1P1, CICP20, CTD-2613O8.1, TRBV17, OR4C15, CATSPER4, CD164L2, VN1R28P, MS4A14, OR13F1, RP11-88E18.1, MOB1AP2, CPXCR1, FCGR2C, RP4-620E11.5, VN1R36P

Transcription factor: ZNF541 (zinc finger protein 541)
